# PMC8859466-Table 3.xlsx-Down list-Gene Name

Organism: Homo sapiens
Source: Enrichr library Rummagene signatures
Set type: gene sets mined from supplementary tables of open-access papers
Resource: https://rummagene.com/

Labelled down (257):
S100A13, NDUFB5, ZGLP1, MVD, TCP11, IGFBP7, AIMP1, AGFG1, PNLDC1, NISCH, SYTL3, EIF2S3, CIP2A, ESYT3, APLP2, MPZL1, ANXA2, SEC23B, USP16, HSPB1, CPD, ADGRG1, YTHDF1, NTPCR, SLC16A1,
GNA13, AKAP13, EHBP1, MARK3, TTC4, ANXA1, MARF1, PLIN2, BSG, GGA2, RAB8A, GEMIN6, EIF4E2, UBAP1, IST1, ZNF182, SPATS2, PELP1, MYO1B, CCDC124, RBPMS2, DHX36, BAIAP2L1, MAP1S, STX8,
YTHDF2, MTMR6, PTK2, BET1L, H1-3, MARK1, ARG2, MRPL37, CERS5, EIF4ENIF1, PIH1D1, LARP7, PSPC1, RRAGC, MARCKS, CD276, CLTB, TCOF1, TTF2, RNASEK, RBMX, ATP1B3, UBAP2L, ABCF1, UBAP2,
SRRM2, CHL1, LCP1, ACSBG1, PLEKHG1, GOLGA3, HDLBP, ATP1A1, DNAJA4, PARD3, AFDN, AMIGO2, MAPT, CSK, RAI14, ATF7, ARFGAP3, GDF9, RALGAPA1, GLG1, HNRNPM, ARPC1B, TDRD1, VIM, FLNA,
ELOB, MYO1E, SFPQ, CYSTM1, NRBP1, WIPF2, PPP3R1, TP63, TOMM70, ZFHX3, TMEM245, SEC24D, ITGB1, CD2BP2, CERS4, CORO1C, PDLIM2, RRBP1, ARFGAP2, FKBP8, PLXNB2, YBX3, SRI, ESRP1, MED7,
PDS5A, APBA1, KIT, MYO5B, SETSIP, TGM2, PRRC2A, DLG2, NDUFV1, MTMR2, PTBP2, EDF1, CNBP, UBA52, NCKIPSD, STK26, EIF3H, RABAC1, EIF2S3B, DAZAP1, CNOT10, DAAM1, CNN2, SYT5, RAP2A,
POLM, FSD1, ATP2B1, NUCLEOLIN, ACLY, ITGB4, LSG1, ADAD1, MYLK, HNRNPD, ELAVL2, MAEL, ARFGAP1, HNRNPUL2, MARCKSL1, CALD1, ANXA2P2, RPS6KA3, RPS15A, STXBP3, PARD3B, LGALS8, KLHL11, FSTL3, GOLGA2,
NDUFA7, SYNRG, JAM2, DKC1, NDUFA2, FMR1, LMO7, AKAP1, MRPL58, VPS8, ELMO2, RAB11A, PAH, HNRNPL, PHEX, SPP2, EHD4, ACACA, VPS29, SERBP1, TDRKH, EDC3, ANXA4, TUBB, CPEB3,
PEX1, GRSF1, CD59, SET, CD5L, RNF213, CDH15, CSDE1, SORT1, XRCC1, H1-4, TAF7, SLC16A3, NUDCD3, VLDLR, PAIP1, JPT1, HNRNPA2B1, GGT6, RARRES1, FARSB, C3, ACYP1, ITGB3, RGN,
YBX2, STK31, MARK2, PPP1R12A, SDHAF2, CAPRIN2, TJP1, PALLD, SUB1, EFHD2, SMAP1, BMP15, GTSF1, DNM3, CPEB1, WASL, DDX4, ARHGEF7, MAPKAPK5, WNK3, FSCN1, TPM4, ARAP1, DCAF8, RPL11,
PLS3, SLC39A10, ZAR1, CNOT11, SNF8, TRIOBP, NCAM1

Study: PMC8859466
